Organism: Homo sapiens
Source: MSigDB 2026.2.Hs, Human Phenotype Ontology

Members (15):
- CPE (carboxypeptidase E)
- GLI2 (GLI family zinc finger 2)
- HESX1 (HESX homeobox 1)
- KCNJ18 (potassium inwardly rectifying channel subfamily J member 18)
- LHX3 (LIM homeobox 3)
- LHX4 (LIM homeobox 4)
- MANF (mesencephalic astrocyte derived neurotrophic factor)
- OTX2 (orthodenticle homeobox 2)
- POU1F1 (POU class 1 homeobox 1)
- PROP1 (PROP paired-like homeobox 1)
- ROBO1 (roundabout guidance receptor 1)
- THRB (thyroid hormone receptor beta)
- TSHB (thyroid stimulating hormone subunit beta)
- TSHR (thyroid stimulating hormone receptor)
- ZRSR2 (zinc finger CCCH-type, RNA binding motif and serine/arginine rich 2)

Set: HP_DECREASED_THYROID_STIMULATING_HORMONE_LEVEL
Decreased thyroid-stimulating hormone level. Reduced amount of the thyroid-stimulating hormone (TSH), which is produced by the anterior pituitary gland and stimulates the function of the thyroid gland. []
Exact source: HP:0031098
